# Crisponi syndrome

Organism: Homo sapiens
Source: Enrichr library Rare Diseases AutoRIF Gene Lists
Set type: genes associated with a disease
Resource: https://amp.pharm.mssm.edu/geneshot/

Genes (9):
IL27 CRLF1 IL6ST CNTFR CLCF1 KLHL7 TRIO COG6 CNTF
